C14orf118
Homo sapiens, Enrichr library BioPlex 2017

Set type: proteins that physically interact with the named protein or belong to its complex
Resource: http://bioplex.hms.harvard.edu/

Genes (11):
- SERPINB8 (serpin family B member 8)
- PLBD1 (phospholipase B domain containing 1)
- POF1B (POF1B actin binding protein)
- SERPINB2 (serpin family B member 2)
- CDSN (corneodesmosin)
- CSNK2A2 (casein kinase 2 alpha 2)
- TYMP (thymidine phosphorylase)
- CSNK2A1 (casein kinase 2 alpha 1)
- A2ML1 (alpha-2-macroglobulin like 1)
- JUP (junction plakoglobin)
- NEFH (neurofilament heavy chain)
